Trachemys scripta elegans: curated Gene Ontology annotations
Source: UniProt-GOA
Evidence codes: ISS sequence or structural similarity

L-lactate dehydrogenase (NAD+) activity (molecular function, GO:0004459)
- LDHA (L-lactate dehydrogenase A chain): enables, ISS
- LDHB (L-lactate dehydrogenase B chain): enables, ISS

protein homodimerization activity (molecular function, GO:0042803)
- CRYAB (Alpha-crystallin B chain): enables, ISS

cytoplasm (cellular component, GO:0005737)
- CRYAA (Alpha-crystallin A chain): located in, ISS

nucleus (cellular component, GO:0005634)
- CRYAA: located in, ISS
